# NOD1

Organism: Homo sapiens
Source: Harmonizome dataset Pathway Commons Protein-Protein Interactions
Set type: interacting protein
Association: protein-protein associations from low-throughput or high-throughput protein-protein interaction data
Measurement: association by data aggregation

nucleotide-binding oligomerization domain containing 1. This gene encodes a member of the NOD (nucleotide-binding oligomerization domain) family. This member is a cytosolic protein. It contains an N-terminal caspase recruitment domain (CARD), a centrally located nucleotide-binding domain (NBD), and 10 tandem leucine-rich repeats (LRRs) in its C terminus. The CARD is involved in apoptotic signaling, LRRs participate in protein-protein interactions, and mutations in the NBD may affect the process of oligomerization and subsequent function of the LRR domain. This protein is an intracellular pattern-recognition receptor (PRR) that initiates inflammation in response to a subset of bacteria through the detection of bacterial diaminopimelic acid. Multiple alternatively spliced transcript variants differring in the 5' UTR have been described, but the full-length nature of these variants has not been determined. [provided by RefSeq, Oct 2009] (NCBI Entrez Gene Database, 10392)

Genes (50):
FKBP5 CASP1 RNF34 PTGES3 GABRB1 NLRC4 NUDCD3 PSMA7 CASP9 CFLAR HNF1A MAP2K3 BIRC2 CASP4 CDC37 OLFM4 NLRP1 CHUK MAGED1 IKBKG HSP90AA1 RIPK2 CYLD XIAP HSPA1B
CACYBP IKBKB CARD6 SOX8 MAP2K7 MLF2 BIRC3 MAP2K6 COPS6 HSPA4 CASP2 UBC SUGT1 CASP8 UBE2N TRAF4 GPS1 TNFAIP3 MAP2K4 PSMD2 FKBPL UBE2V1 ITCH ATG16L1 TRAF6

Link: http://www.ncbi.nlm.nih.gov/gene/10392
